GO term: 4-phosphoerythronate phosphatase activity
Species: Aspergillus nidulans FGSC A4
Database: Gene Ontology annotations
Description: Catalysis of the reaction: 4-phospho-D-erythronate + H2O = D-erythronate + phosphate.
Identifier: GO:0140401
Parent terms: is a phosphatase activity
Aspect: molecular function
Evidence codes: IEA electronic annotation

Genes annotated directly (1):
- ANIA_02970 (4-nitrophenylphosphatase): enables, IEA
